# TG(22:1(13Z)/20:1(11Z)/22:5(4Z,7Z,10Z,13Z,16Z))

Organism: Homo sapiens
Source: Harmonizome dataset HMDB Metabolites of Enzymes
Set type: metabolite
Association: protein-metabolite associations by manual literature curation
Measurement: association by literature curation

Genes (34):
LIPA LIPG MOGAT1 APOA1 MOGAT2 CPT2 DGAT2 CES1 APOB CPT1A MTTP LPL PLB1 PNLIP CETP APOC3 LIPE SLC27A1 PNLIPRP2 CD36 LIPC PNLIPRP1 PNPLA3 DGAT1 MOGAT3
MGLL CEL APOA4 CPT1B PNPLA4 APOE P4HB APOA5 LIPF

Link: http://www.hmdb.ca/metabolites/HMDB51604
